microRNA set: Defective TPR may confer susceptibility towards thyroid papillary carcinoma (TPC)
Species: Homo sapiens
Database: miEAA, miRPathDB Reactome mature

microRNAs (16):
hsa-miR-376a-2-5p, hsa-miR-6508-5p, hsa-miR-635, hsa-miR-423-3p, hsa-miR-5007-5p, hsa-miR-8067, hsa-miR-125b-5p, hsa-miR-34a-3p, hsa-miR-4533, hsa-miR-4475, hsa-miR-3161, hsa-miR-30a-3p, hsa-miR-652-3p, hsa-miR-15b-5p, hsa-miR-8080, hsa-miR-4312
